Set: hsa-miR-4633-5p
Species: Homo sapiens
Database: Enrichr library TargetScan microRNA 2017
Set type: predicted targets of a microRNA
Resource: http://www.targetscan.org/

Genes (1551):
ZNF33A, IDE, LEP, CBL, CSPG4, KCNK3, SMAD1, POLR1A, ZNF229, TMED2, IMPG1, GOLGA8B, TUBE1, C1QTNF7, KLRD1, PRRG1, PARG, GLIS3, VWA2, SH3BGRL2, SMAD2, PTPRD, CCNG1, SNX9, UTS2B,
ZNF263, ACACA, ZEB1, ABCA9, MCUR1, DRP2, PTGDR, CFAP97, PIMREG, ZNF552, GLIPR1, PLSCR4, CLDN10, MUC17, CCNJ, PWWP2A, ZNF234, TVP23B, AKAP10, CACNB1, DCUN1D5, MRPS24, C14orf39, KCMF1, OR12D2,
CDSN, RABIF, ARRDC5, CCDC125, PTCH1, ROBO2, TMX1, ZNF765, RAPH1, CCR2, RAVER2, SBSPON, NIPA1, TMEM167B, GOLGA6C, IL5, CDS2, UBE2QL1, PRAMEF18, IL4R, ZNF37A, BSPRY, ACVR1C, KCTD10, NPR3,
NOL6, GNG12, BACE1, H2AJ, CCNJL, CYREN, RAB11FIP2, SGSM1, ZNF793, DEK, MRC1, IRGQ, ZNF578, NCF2, LRRC58, UQCRB, ZMPSTE24, ALPK3, DEFB132, LDB3, PYROXD1, PRSS23, KATNAL1, GIMAP1, ATP8A2,
TBC1D15, RIC8B, PCYT1B, PGAP1, F5, CYP4A11, IL17RD, ABAT, LY75, ZMYND11, FOXN3, COG6, TMEM170B, SEPTIN8, ETV7, TMEM150C, DNAJC14, C19orf12, KCNA4, CD84, ARPP19, ZNF766, FAM9B, SYTL4, MRPL18,
FAM110C, MYOC, STN1, AGFG1, TRMT9B, RHOA, ITPRIPL2, ZBTB41, LMNA, IBA57, RBM25, NRIP2, OTX2, PLSCR3, CLTRN, PCSK6, GPR83, MMP13, ZNF267, SLC7A11, PPP2R5C, ME3, KCNJ2, GSTCD, EXOC5,
SNAPC3, STS, LRP8, HAUS3, ZNF33B, ADGRG6, CHML, HSPA9, RGS5, THRAP3, ADD2, MBP, RPS6KB1, FOXO3, ACSL6, ITCH, SNAP29, LPGAT1, ATP2B1, SLC35E2A, DCAF5, TRAK1, CCDC50, RIMKLA, KRTAP5-4,
KCNJ10, SEMA4D, TRIM4, AQP2, MFAP3L, PRELP, TBC1D2B, KLHL7, ERI1, L2HGDH, YY2, EIF2AK3, GBP1, M6PR, SP8, MRS2, BRD3, ZNF250, PPM1A, EREG, UCHL5, URB1, DPY19L3, CDK20, FCRL5,
PDPR, ERMN, HYCC2, MMD, WWOX, SUCLG2, C1orf115, CDCP1, HBS1L, SLC30A4, ABITRAM, TRAPPC8, UGT2A1, NOS3, FADS1, PDCD2, PREPL, USP15, LRRC55, ASF1A, CPN2, ZNF75D, APOL6, ZNF626, SNTB2,
FLRT2, ARSB, TLL1, SNX1, AGTR2, TMEM87B, TNFRSF19, GSTA1, DLGAP1, BTN2A2, TBC1D24, RGPD4, ZC3H6, SCN2A, TADA3, EDA2R, MTMR9, GRID2IP, GARRE1, VPS13B, KLHL31, RBMS2, PRRC1, SULF1, SHROOM4,
CBX7, ABCA8, RNF180, NEDD9, ARL4A, SEC61A1, CCDC6, FBXO25, PAK5, PTPN14, IKZF2, PARP8, DCUN1D4, ARSJ, CNEP1R1, CSF2RB, PRKAR2B, PRR16, SLC26A7, HTR7, ELK4, KCTD12, ZNF595, ESRP2, AFG2B,
ADAMTS5, CXCL14, CAPZB, UBN2, LRPPRC, NRIP1, TVP23C, MTMR3, DCTN5, TSN, CNTNAP3B, ANK3, RMND5B, TLL2, HYAL1, TASOR2, SERPINB9, PRKACB, PLEKHA5, CRISPLD1, TAF5L, KIAA0825, PHF24, KLHL3, HLF,
C8orf33, RASD2, PRAMEF19, BCAT1, RAB36, MCTP1, MTMR7, CIDEA, TBC1D9, ENPP4, DSCR4, CRIM1, ADGRG7, CFL2, ADO, XYLB, CEBPG, CCBE1, ZNF365, LYSMD2, ARMC8, AK3, S1PR3, EIF1AX, SLC24A3,
SLC25A22, HLA-A, PCDH19, INPP4B, RPP30, NARS1, TMEM254, HS3ST5, TCEAL1, ADAM22, CXCL6, CCDC141, FLT4, CILK1, PTAR1, COL12A1, MON2, SYTL5, NAB1, GBP3, PCDHGA8, ZNF555, NUB1, BICDL1, UBXN7,
SPRING1, SCML1, KRTAP17-1, PTBP3, RASL11B, LEKR1, ACSF2, GCSAM, IGF1, PAPOLA, GSAP, ZMAT3, ARRDC3, ANGPT2, TRAPPC6B, KBTBD8, TKFC, GRIP2, BRAP, FUBP1, SLC24A2, MIS18BP1, SLC25A14, SEC14L3, ABCA13,
PRP4K, CSRNP3, DTNA, NSUN5, IL1A, SLC2A13, HPGD, CLSPN, MEX3C, DAB2, PVR, RBPJL, HS6ST1, DDX3X, RPL27A, CRIPT, TERF2IP, BAG5, SLFNL1, ZNF527, MEGF9, C1orf141, PREP, CNGA3, DDX4,
NOL9, DNAJC6, PPM1B, ERCC4, RBM24, GOLGA6L10, KRAS, PADI2, BMPER, PUM2, GCC2, NIPSNAP2, GDA, MOSPD2, NAP1L1, ASCC3, ATP2B4, MBOAT2, HNRNPA3, GDAP2, ALDOB, AREL1, NUGGC, WDR33, ZNF605,
GABRG2, ABLIM1, NEK1, ZNF117, SPATA13, HUNK, KIF21B, SPTLC2, MMP12, IPO5, TMEM135, DUSP5, TMCC3, BMP7, ARHGEF40, TBC1D22A, FRS2, SHISAL1, CREBRF, APBB2, HMGB1, CLCNKA, CD247, DCP2, RNF103-CHMP3,
NHLRC2, NUP153, BTN2A1, IGSF9, OPHN1, PCDHB16, SLC41A2, GOLGA6D, CD8B, PALLD, MYO5A, EFNA1, GRAMD1C, SZT2, CNDP1, ZNF367, POFUT1, LINC03122, STAU2, ADD3, ZMYND12, ZNF480, HEG1, MAL2, KLHL15,
MRFAP1, MPP7, ACKR3, KRT80, FGF11, LRRC19, SSX2IP, ADGRE2, COX15, SEMA3G, IER2, KCNJ9, ANTXR1, SLC25A12, LNX2, SLC7A1, ZFHX3, EFCAB14, WFDC8, PRKAG2, RPF1, OTUD6A, SCN2B, TAX1BP1, BICRAL,
HIF3A, ACOX1, LANCL1, ZNF185, ANKH, PDE7B, RTTN, IGSF9B, BST1, SLAIN2, C9orf163, BMP3, RASSF5, FEM1C, TPRG1, ENC1, TSLIG3A, STEAP4, KDR, CYP4F11, POPDC1, GPC6, SRSF12, GBP6, DCLK3,
TSHZ2, FLRT3, MYO18B, DNAJC15, NPHS1, MAP7, ZFP14, MAFG, TMEM127, GRIN2A, YAP1, TTC3, CDK14, CCNA2, NOX4, KCNQ5, ARHGEF37, ADAR, NFAT5, NR1D2, PLPP6, NAA50, NFU1, MTARC1, CCPG1,
RMND5A, BMX, BCL2L2, ZXDA, CXCL2, ACBD7, MDM4, PITPNC1, ARMC5, ZNF518B, MICAL3, SIRT5, ZFP42, ZYG11B, IFT22, IYD, PLPBP, NUBPL, CCSER1, MAP4K4, UGT2A2, LRRN4CL, DDTL, SLC15A2, RNF157,
PAIP2B, EPPK1, RBAK, XPO4, PLAU, ZNF10, GPR173, MAP7D3, INPP4A, DNAJA4, MEF2C, CENPO, SLC25A30, LMO4, CHRDL1, CXCL3, R3HDML, GPRASP3, PMEPA1, ZNF704, ZNF780A, SLC36A1, PDE4DIP, ZNF320, AFAP1,
SPAG6, ATP9A, ZNF396, FZD7, FAM241B, ZW10, MSL3, ZNF507, BCLAF1, SLC15A4, RAP2A, DYNAP, KIF14, SLC7A6, CLEC3A, ZNF814, NSL1, ANKRD40, KCTD17, ERCC6L2, PNO1, CCNT2, GJC1, ZNF562, CRISP1,
COX7A2L, ZNF12, SRRM3, BCAP29, NTNG1, NCOR1, ORC4, RSBN1, NKAIN4, DDN, RAB27B, NQO1, TMEM139, VAMP1, WIPF3, YIPF5, NOTCH4, COL5A3, ARID2, AUNIP, TAP1, THEM4, OPN5, LYPD6, UBP1,
DIXDC1, CYP3A5, FZD3, CEP55, SCARA3, DMXL2, PRMT2, MAGEE2, RAB18, RPA1, NYAP2, RPAP1, LRRC75A, SCAMP1, GMFB, KCNK2, ZNF492, UNC5C, RBM14, PATE2, LZTS1, EPM2AIP1, GATAD2B, GFRA1, TRPM6,
FGF5, GMEB2, CFLAR, SIKE1, CRAMP1, ATG13, INO80D, CD207, ATP5MJ, TMEM33, RRP15, RELL1, IRF4, PCDH7, ARNT2, ARL3, UBE2G2, ZNF254, PTPRU, UGGT1, SRSF3, GRM5, ADSS2, RNF213, CXCL1,
CYP2B6, LHCGR, CACNA1E, MALT1, DACH1, NDUFAF4, PDE11A, SLC35E2B, GNPTAB, CTPS1, ZFP91, MSI2, TAB1, NXPE3, GLI3, SFXN1, SSR3, MKI67, EHF, TAB3, KDM7A, SLC38A12, NALCN, ZC3H11A, TEKT4P2,
ASIC4, SNX27, SENP1, TIMM8B, SLC17A4, SLC36A2, SPRYD4, C8orf34, UGT3A1, PLEKHA2, C1orf174, RGPD8, KLF13, DCX, IGFBP5, CDC50A, PPP1R12B, SH3KBP1, SLC46A3, SNX22, FZD5, MCM4, ZNF519, MRPL3, NPHS2,
CYP11B1, SLC16A6, TRIM10, NCEH1, CHMP3, B3GALT5, QTRT2, EYA4, NFIB, PARP9, ARL11, TET2, PRICKLE2, SH2D1B, C1orf21, RELA, ZNF230, CAPN15, WSCD2, LITAF, ERICH3, CNOT6L, GALNT13, CEP44, HHLA1,
ZBTB34, TAT, POLR2D, TP63, ADAMTSL1, SFMBT1, HSD17B3, MESD, PDP2, NPAP1, UBQLN1, ERCC6L, PPM1F, SUFU, SH3TC2, NRXN1, ALPK1, CYP4V2, APOLD1, PLEKHB2, RNF146, ZNF709, HECTD2, SLC25A32, ZDHHC15,
LIMS1, MAST4, NAA38, WDPCP, ZNF43, ZNF470, PLA2G4D, ATP11A, CRPPA, ARHGAP1, SGCD, FBXL5, TES, NOAZFP, PDE8B, RARB, AMIGO2, TSPAN1, RLIM, SERBP1, ZNF664, ZNF501, CHD9, ZNF568, PDS5B,
ERBB4, DOK3, ZBED4, ARAP1, SLC6A7, KAZN, PLOD2, C2orf72, HOXD13, CTSS, SMARCA5, PHF14, SLC6A6, SPAST, DDO, ACOT13, C10orf105, GALNT3, VAMP4, POC1B, XKRX, STX11, WARS2, YWHAE, NEGR1,
GOLGA6L9, FECH, PTPN18, CBLL1, ICA1L, ERO1A, SLC4A8, BHLHE41, VPS13C, TIGAR, PML, C2orf68, KCTD16, ENDOD1, MAGOHB, TRIM52, SEMA6D, SYT13, SLC30A8, TMTC1, ZNF528, GPC4, ZNF92, CYTH4, CD109,
AGAP1, MAPK8IP3, KCTD9, EPB41L5, FIGNL2, TAF4B, ABHD13, PLEKHM3, GOLGA8A, PURB, MBTPS2, ZNF280B, SLC16A7, CCNI2, CDK1, COA5, MBNL3, HELZ, PDGFD, USP37, GDAP1, N4BP2L1, ZDHHC21, IL18R1, MYCBP2,
SAMD12, RGS6, SLC39A6, ATP13A3, SLC10A7, TMED10, CSMD1, BOD1, ETNK1, LIAS, COLGALT1, ADARB1, TVP23A, DENND10, KIF1B, ASAP1, FAXC, LIN54, GADL1, DOK6, CDK18, NFATC2IP, LYNX1, TRIM25, TMEM47,
MELTF, ARLN, MANEA, GFAP, SCN7A, RNF144A, CASQ2, CEP68, RSAD2, VAPB, CPEB1, PPTC7, INO80, ADCY3, FAR1, LRRTM2, HNRNPU, DNAJC5B, OSTM1, HNRNPH3, TGFBR1, MYO7A, TNFSF8, PRY, CPLANE1,
FOXL1, ZNF678, CLOCK, C5AR2, NDFIP2, TMOD2, SLC44A1, CISD2, BFAR, EML4, DNAH12, FREM1, BEST4, VPS4B, FCMR, IPO9, ARG1, TTF2, MYOCD, UHMK1, ID4, ABCA1, REEP3, MDFIC, PRR15,
MFSD1, AASS, MLEC, KCNG4, DNM3, NCOA7, TRIM44, MVB12B, HRNR, GDE1, CLN8, AMOTL1, SLC6A17, GINS4, FNBP1L, TRIM38, CD226, C3orf70, UBA5, MCTP2, AFF2, NOTCH2, ATP6V1C1, TUB, PPFIA4,
NRCAM, BARX2, ARHGAP24, GCLC, P2RY1, SYT14, ZDHHC3, AHI1, GGCX, MPPED2, SKAP2, COG5, GCC1, ARSD, B3GNT2, EIF4B, ZBTB37, F11R, CLDN19, MBD4, CACNA2D1, RAB33B, GSPT1, SNX13, TMEM97,
PDSS2, BCL2L13, LPP, WLS, DZIP1, DDHD1, MS4A4A, PDE4D, ZNF785, FAM234B, LURAP1, MMP16, ASPH, NSD2, TENM1, VWC2, ANO6, KCNS2, MYO19, OSBPL9, GRIA3, RPS6KA3, AKAP6, LINC02872, SRFBP1,
TTC33, MLYCD, LASP1, SLITRK6, TRDMT1, CENPK, MTRR, SH2D4B, MTMR4, PATL2, SLC6A5, ARHGAP42, STK24, NAT1, PSEN1, CCDC170, SLC23A1, ILDR2, SCAMP5, PTPRR, MASP1, TRAF1, DCANP1, B3GNT3, TMEM107,
ARMCX6, FLI1, BEST3, UBE2G1, ACTR10, C4orf46, SLCO1A2, RNF38, AIDA, ZKSCAN1, MRPS35, RIC3, URGCP-MRPS24, GFPT1, STEAP3, LUC7L3, TXNDC15, FGFRL1, KIAA1210, EPHA4, MMAA, FMN1, WNK3, BMP1, ACER3,
FAM76A, CUL4A, RANBP17, FCGR1A, TECPR2, LSAMP, SNX16, KIAA1143, KLHL33, DDX3Y, DAGLA, KNOP1, ZIM3, PSMC2, UNC80, MGA, VGLL3, TMEM242, MECP2, C6orf120, TUFM, PCGF3, HPS5, AHCYL2, DGKB,
IRS2, SESTD1, BCL7A, GNG4, SLC38A2, AJUBA, NDP, CLCN4, AKT3, KBTBD11, UBXN10, RABL3, ITPK1, LRATD1, SAXO6, OTUD3, DSTYK, PLRG1, MLLT11, UBE2D2, ZNF322, NIPAL4, NFKB1, GNAL, PITPNM3,
PDE4C, TMEM245, MAU2, RALGPS1, TMEM237, PDZRN4, CCSER2, FSTL5, SELENOI, TMTC3, TFCP2, TMPRSS11A, GEN1, UMPS, RBM17, ZNF488, GAS7, LRRC59, BTBD9, PGR, NMUR2, SAR1A, MCCC2, ZNF44, CUL5,
MYC, RNF185, SAXO2, TM7SF3, COL19A1, KLHDC1, ZNF148, PELI2, PCARE, ANKMY2, ZNRF2, ASCC1, PCDHB10, CAMKK1, CCDC140, ASB4, CACYBP, TENM4, RASAL2, DCUN1D1, KLC4, CREB3L2, TYRP1, AKAP5, EIF5,
ITGA2, ANO3, SACM1L, SETDB2, PRY2, FMO2, CHST6, ABCA10, MEGF11, GPR137C, C22orf23, ZNF566, RUFY2, EXOG, LEPR, ACKR4, NFASC, APBB1IP, EIF5A2, ANKFY1, PDCD6IP, UQCRC2, ST8SIA1, RBMS3, PDZD11,
NR5A2, KLF12, AADACL3, APAF1, RAB3IP, MYOZ2, SPIN4, RC3H1, CAVIN2, ARSG, ELAPOR1, CCDC80, HSPA12A, AP1AR, PDGFRA, TNNI1, DNAJC27, PDLIM5, CAND2, MAN2A1, POLDIP3, SIPA1L2, PRKCE, SYNDIG1, ENTPD1,
TMTC4, RNF19A, MKRN1, DHH, TOR1AIP2, VPS37A, TOPORS, KRT38, ZFYVE28, GNA13, STC2, PPP2R3A, RPRD2, ZNF24, TRAIP, CPEB3, ATXN1, KCTD2, NF1, FMNL3, LMO2, TTI2, PARD3, NAB2, FBXW2,
TRIM68, ACVR2B, CERS3, KICS2, MPRIP, PHF19, TRIB2, LYRM2, USP8, TMEM106B, ZNF740, OSBPL3, KRIT1, TRHDE, RNF169, ASAP2, SLC60A2, DSEL, TTC22, SEPTIN14, UST, CMTR2, MACC1, ATP11B, OXCT1,
NHLRC1, ENPP6, CPEB4, PAPOLG, AVEN, GTPBP10, NKX2-1, FAM47E, CYP19A1, CLCNKB, PDK3, ATP10D, SLC5A7, SVOPL, XRCC5, NIN, ELSPBP1, FAM219B, EIF2S3, TMEM132E-DT, PLK2, LIN28B, NPY1R, OTUD1, ZNF251,
ERAP2, RHBDL2, ZNF518A, BPNT2, PCDH18, RUNX3, TMEM168, PLPP5, DNAJB12, NFIA, FRMPD4, RGPD6, FAM114A2, MITF, PRKAR1A, FAM131C, ZMYM2, MCM8, NAV1, CSNK1G1, ZKSCAN8, ANKRD12, RNF114, FAM216B, NCAPG,
RNF8, TMEM236, EPG5, WDR73, ZIC2, XK, CIT, CTSC, PRKX, LCOR, MAGI2, ABCG4, MYLK4, FAM114A1, SUCLA2, ST18, YTHDF3, TRAM2, CHRM1, CMTM6, PLEKHS1, CBX5, TIMCC, SLC5A3, MAFB,
LAMTOR3, RTL9, ABCB5, FBXO9, PIK3R1, ZNF621, MMP8, CDKAL1, SLC30A7, OXTR, STK38L, EPPIN-WFDC6, SERTAD2, AHR, USP28, ZNF106, TIA1, BCL11A, IRAK4, CNOT6, MED22, UNC5CL, PLAC8, SLC25A46, UNC119B,
BNC2, KRTAP4-2, CAMKV, TNKS, KLHL30, KDM4C, STOML3, PACRGL, NIPAL3, ICE2, DBT, VAX1, KRTAP4-4, ZNF20, TMED5, RIMOC1, UBR5, CIPC, RDH8, ERP44, ADAMTS6, SIM1, ZNF791, TMEM221, CLXN,
CDH13, TMEM18, STRADA, KRT34, GNB4, APOOL, MACROD2, NOL4, TM4SF18, KAT2B, SAR1B, FUT9, BET1L, ILRUN, ZNF416, RCOR1, CERS6, RORB, VAT1L, DESI2, TK2, C10orf55, FKBP5, RAB14, RAB2B,
CLCN5, MEI1, KCNIP2, GIPC2, LPCAT1, BAHD1, PPP1R17, MACF1, ATOH8, SLFN13, GSTA2, UBXN2B, WNT4, ZFP30, SGPP1, STK17B, C14orf119, ARHGEF7, CAST, ENAH, NTRK2, ANXA11, TSHZ3, KNSTRN, THBS2,
RGPD5, CYCS, CARD8, CWF19L1, SLC6A19, SEC22A, EHHADH, SLITRK1, MARCHF9, GCOM1, WDR91, ETS1, MACIR, CPD, CDK13, GUCY1A1, SOCS6, FGF2, GABPA, CAVIN4, ABCC9, ZBTB33, SI, CREBZF, EIF2AK1,
GABRA3, MBTD1, SRP72, KCTD21, SHQ1, OMD, SPIRE1, F9, CX3CL1, KY, UBR2, DOCK8, CDV3, LAMC1, FIGN, CYBRD1, PRKCB, USP46, INSYN2B, CXCR1, BCL6B, TMEM65, ZNF397, HS6ST3, MTREX,
SLC8A1, ZNF783, THUMPD1, TMPPE, SMC1A, PDAP1, IL17RA, PATE3, MAL, ZNF417, DR1, RBM41, MINDY2, TFEC, KIF27, NEK9, CSNK2A1, DCLK1, STK35, SIX4, CGGBP1, CYP20A1, GAGE1, SRSF8, GDI2,
EMB
